Organism: Caenorhabditis elegans
Source: WormEnrichr library Coexpression Predicted GO Biological Process 2018
Set type: genes predicted for the term from their co-expression with genes already linked to it

Genes (168):
acl-9 act-2 air-1 ari-1.4 arl-8 arv-1 asd-1 bath-41 blos-1 blos-4 C04B4.2 C33A11.2 C36A4.4 ccnk-1 ccz-1 cdc-25.1 cdc-42 ced-2 cfap-20 cfim-1 chin-1 cit-1.1 cks-1 cni-1 cpna-3
cpsf-4 cup-15 cutc-1 cyb-1 cyb-2.1 cyb-2.2 cyy-1 daf-18 dhfr-1 dlc-1 dsbn-1 dscc-1 dvc-1 E02H4.6 egl-26 ekl-4 ensa-1 fath-1 fem-2 fem-3 fkb-2 fog-2 frh-1 fsn-1 gld-3
gpd-1 gpd-4 him-14 his-74 hop-1 hsb-1 hsf-1 hxk-1 inx-22 jmjd-2 lag-1 let-70 let-92 lig-4 lin-54 marc-3 mbk-2 meg-1 meg-2 meg-3 mei-1 mei-2 mek-1 mel-26 mex-5
mex-6 mif-3 mig-32 mig-5 mrg-1 mvb-12 mxl-1 nos-2 npp-18 npp-22 nprl-3 nse-1 num-1 nyn-2 oma-1 oma-2 ooc-3 otub-1 pal-1 par-5 pas-1 pas-6 pbs-2 pbs-4 pbs-7
pfn-1 pgm-3 pie-1 pigv-1 plin-1 pos-1 pqn-51 prel-1 prx-14 puf-6 pyk-1 pzf-1 rab-6.1 raga-1 ran-1 ran-4 rde-3 rfc-3 rnf-5 rnp-1 rpb-7 rpn-3 rpn-7 rpt-1 rpt-4
sam-4 sand-1 sao-1 snap-1 snpc-1.2 snpn-1 spcs-2 spn-4 spr-2 sqv-3 sqv-7 srdf-3 sun-1 sup-17 sut-6 swah-1 szy-2 T03F1.12 T13F2.2 taf-10 taf-13 tbp-1 tdpt-1 tram-1 trpp-3
tsp-12 ubc-18 ubc-9 ubh-2 unc-61 usip-1 usp-46 vps-28 vps-29 xpo-2 Y54G11A.9 Y57E12AL.6 Y57G11C.33 zer-1 zipt-1 zipt-11 ztf-8 zyg-11

Gene list: regulation of protein localization to cell surface (GO:2000008)
